Organism: Saccharomyces cerevisiae
Source: YeastEnrichr library GO Biological Process 2018
Set type: genes annotated to a Gene Ontology biological process

Genes (15):
HOM3, SAH1, THR1, HOM2, MET17, MET13, MET12, MET22, MET2, SAM2, SAM1, MET6, ADI1, HOM6, STR3

Gene set: methionine metabolic process (GO:0006555)
